# RP11-454H13.1

Organism: Homo sapiens
Source: miEAA, NPInter mature

microRNAs (3):
- hsa-miR-134-5p
- hsa-miR-3118
- hsa-miR-328-3p
